microRNA set: GO0008211 glucocorticoid metabolic process
Species: Rattus norvegicus
Database: miEAA, miRWalk GO mature

microRNAs (3):
- rno-miR-124-3p
- rno-miR-18a-5p
- rno-miR-132-3p
